hsa-miR-6503-3p
Homo sapiens, DIANA-TarBase v9

Targets supported by HITS-CLIP (2):
COL1A2, TRIP12
